KIT (Homo sapiens): relations recorded in MSigDB transcription factor motif sets

KIT has its expression controlled by CEBPG; LEF1; MAX; MYC; NF1; SREBF1; TCF3; YY1; ZNF384.